Organism: Gallus gallus
Source: Gene Ontology annotations
Aspect: biological process
Evidence codes: IEA electronic annotation

Genes annotated directly (1):
- SLC25A33 (solute carrier family 25 member 33): involved in, IEA

GO term: mitochondria-nucleus signaling pathway
The series of molecular signals that forms a pathway of communication from the mitochondria to the nucleus and initiates cellular changes in response to changes in mitochondrial function.
Identifier: GO:0031930
Synonyms: mitochondria-nucleus signal transduction; mitochondrial signaling pathway; mitochondrial signalling pathway; retrograde response
Parent terms: is a intracellular signal transduction
